Organism: Homo sapiens
Source: miEAA, GO Annotations indirect mature

microRNAs (54):
- hsa-miR-6809-3p
- hsa-miR-129-5p
- hsa-miR-3180-5p
- hsa-miR-371a-5p
- hsa-miR-6867-5p
- hsa-miR-1298-5p
- hsa-miR-616-5p
- hsa-miR-3124-3p
- hsa-miR-6833-3p
- hsa-miR-1307-3p
- hsa-miR-552-5p
- hsa-miR-296-3p
- hsa-miR-2117
- hsa-miR-4531
- hsa-miR-202-5p
- hsa-miR-1270
- hsa-miR-24-3p
- hsa-miR-2909
- hsa-miR-141-3p
- hsa-miR-5002-5p
- hsa-miR-25-3p
- hsa-miR-659-3p
- hsa-miR-346
- hsa-miR-10a-3p
- hsa-miR-1-3p
- hsa-miR-6739-3p
- hsa-miR-371b-5p
- hsa-miR-155-5p
- hsa-miR-4677-5p
- hsa-miR-574-5p
- hsa-miR-513c-5p
- hsa-miR-193b-3p
- hsa-miR-375-3p
- hsa-miR-4683
- hsa-miR-5571-5p
- hsa-miR-130b-5p
- hsa-miR-200a-3p
- hsa-miR-302c-5p
- hsa-miR-525-5p
- hsa-miR-125b-5p
- hsa-miR-590-3p
- hsa-miR-337-3p
- hsa-miR-372-5p
- hsa-miR-7850-5p
- hsa-miR-620
- hsa-miR-4753-3p
- hsa-miR-520a-5p
- hsa-miR-4273
- hsa-miR-4768-5p
- hsa-miR-373-5p
- hsa-miR-186-5p
- hsa-miR-514b-5p
- hsa-miR-7156-5p
- hsa-miR-423-3p

microRNA set: head development (GO:0060322)
